# GOBP_PHOSPHATIDYLINOSITOL_DEPHOSPHORYLATION

Organism: Homo sapiens
Source: MSigDB 2026.2.Hs, GO biological process

phosphatidylinositol dephosphorylation

Members (31):
BPNT1, BPNT2, CHRM5, FIG4, IMPA1, IMPA2, INPP1, INPP5A, INPP5B, INPP5D, INPP5E, INPP5F, INPP5J, INPP5K, INPPL1, MTM1, MTMR1, MTMR2, MTMR3, MTMR4, MTMR6, MTMR7, MTMR8, MTMR9, OCRL,
PIP4P1, PIP4P2, PTEN, SACM1L, SYNJ1, SYNJ2

Exact source: GO:0046856
